Seh1-associated complex
Mus musculus, Gene Ontology annotations

A GTPase-activating protein (GAP) complex that regulates TORC1 signaling by interacting with the Rag GTPase. In S. cerevisiae the complex contains Seh1p, Sec13p, Npr2p, Npr3p, Iml1p, Mtc5p, Rtc1p, and Sea4p.

Identifier: GO:0035859
Synonyms: GATOR complex; SEA complex
Parent terms: is a protein-containing complex
Child terms with annotated genes: GATOR2 complex (11); GATOR1 complex (5)
Aspect: cellular component
Evidence codes: IBA biological aspect of ancestor; IEA electronic annotation

Genes annotated directly (2):
- Wdr59 (WD repeat domain 59): part of, IBA; IEA
- Seh1l (SEH1-like (S. cerevisiae): part of, IBA

Further genes annotated to more specific terms (13):
- Castor1 (cytosolic arginine sensor for mTORC1 subunit 1)
- Castor2 (cytosolic arginine sensor for mTORC1 subunit 2)
- Depdc5 (DEP domain containing 5)
- Mios (meiosis regulator for oocyte development)
- Nprl2 (NPR2 like, GATOR1 complex subunit)
- Nprl3 (nitrogen permease regulator-like 3)
- Rraga (Ras-related GTP binding A)
- Sec13 (SEC13 homolog, nuclear pore and COPII coat complex component)
- Sesn1 (sestrin 1)
- Sesn2 (sestrin 2)
- Sesn3 (sestrin 3)
- Szt2 (SZT2 subunit of KICSTOR complex)
- Wdr24 (WD repeat domain 24)
